Organism: Mus musculus
Source: miEAA, GO Annotations indirect mature

microRNAs (2):
- mmu-miR-29a-3p
- mmu-miR-29b-3p

microRNA set: collagen type II trimer (GO:0005585)
